# glossopalatal ankylosis

Organism: Mus musculus
Source: Mouse Genome Informatics, Mammalian Phenotype annotations of single-gene genotypes

presence of an intraoral band of variable thickness attaching the tongue to the hard palate or maxillary alveolar ridge

Genes whose perturbation gives this phenotype (1):
- Irf6 (interferon regulatory factor 6): Irf6<clft1>/Irf6<clft1> PMID:20196077

Identifier: MP:0030328
Synonyms: ankyloglossia superior; glossopalatal fusion; glossopalatine ankylosis; glossopalatine fusion; palatoglossal adhesion; palatoglossal fusion
Parent terms: is a abnormal tongue morphology
